GO0050885 neuromuscular process controlling balance
Rattus norvegicus, miEAA, miRWalk GO mature

microRNAs (1):
- rno-miR-494-3p
